Phenotype: actin organization biogenesis phenotype
Species: Caenorhabditis elegans
Database: WormBase phenotype annotations
Description: Animals exhibit variations in the formation and/or arrangement of actin, an abundant cytoskeletal protein in most cells, often linked to the plasma membrane and concentrated at cell junctions compared to control (Wormatlas).
Identifier: WBPhenotype:0001587
Synonyms: actin organization biogenesis variant
Parent terms: is a cytoskeleton organization biogenesis variant
Child terms with annotated genes: actin cytoskeleton dynamics phenotype (30); actin cytoskeleton filament morphology phenotype (27); actomyosin contractility defective (3); circumferential actin bundles disorganized (3)

Genes whose perturbation gives this phenotype (23):
- arx-2 (Actin-related protein 2): (RNAi) WBPaper00005843
- cas-1 (Adenylyl cyclase-associated protein;C-CAP/cofactor C-like domain-containing protein): (allele) WBPaper00041203
- cdc-42 (Cell division control protein 42 homolog): (RNAi) WBPaper00026657; (RNAi) WBPaper00041129; (RNAi) WBPaper00037146; 1 more
- ced-10 (Ras-related protein ced-10): (RNAi) WBPaper00046992
- erm-1 (Moesin/ezrin/radixin homolog 1): (allele) WBPaper00045219; (RNAi) WBPaper00024261
- F53E2.2 (Actin-depolymerizing factor 1): (RNAi) WBPaper00041129
- ketn-1 (Kettin homolog): (RNAi) WBPaper00032968
- lev-11 (Levamisole resistant protein 11;Tropomyosin;Tropomyosin isoforms a/b/d/f;Tropomyosin isoforms c/e): (RNAi) WBPaper00005168
- M117.3 (14-3-3 domain-containing protein): (RNAi) WBPaper00041129
- nop-1 (Pseudocleavage protein nop-1): (allele) WB:WBVar00088046
- par-5 (14-3-3 domain-containing protein;14-3-3-like protein 1): (RNAi) WBPaper00041129
- pat-3 (Integrin beta pat-3): (RNAi) WBPaper00026657
- pfn-2 (Profilin-2): (RNAi) WBPaper00026958
- rab-11.1 (Ras-related protein rab-11.1): (RNAi) WBPaper00046992
- rab-5 (small monomeric GTPase): (RNAi) WBPaper00046992
- sma-1 (Spectrin beta chain): (RNAi) WBPaper00025184
- unc-45 (UNC-45/Cro1/She4 central domain-containing protein): (RNAi) WBPaper00031424
- unc-60 (Actin-depolymerizing factor 2): (allele) WBPaper00032338; (allele) WBPaper00041203; (RNAi) WBPaper00041129
- unc-78 (Actin-interacting protein 1): (allele) WBPaper00032338
- unc-94 (Tropomodulin): (allele) WBPaper00032338; (RNAi) WBPaper00041277
- wsp-1 (CRIB domain-containing protein): (RNAi) WBPaper00005843
- zen-4 (Kinesin-like protein): (allele) WBPaper00024189
- zoo-1 (Tight junction protein ZO-1): (RNAi) WBPaper00032115

Further genes annotated to more specific terms (49):
- let-413 (PDZ domain-containing protein;Protein Scribble homolog let-413)
- gex-3 (Membrane-associated protein gex-3)
- spe-26 (Spermatocyte protein spe-26)
- tth-1 (Thymosin beta)
- 21ur-6217 (ncRNA)
- tbb-1 (Tubulin beta chain)
- apy-1 (Apyrase apy-1)
- egl-43 (Zinc finger protein egl-43)
- par-4 (Serine/threonine-protein kinase par-4)
- eps-8 (SAM domain-containing protein;SH3 domain-containing protein)
- vab-19 (ANK_REP_REGION domain-containing protein)
- R10H10.3 (CUB domain-containing protein)
- epn-1 (ENTH domain-containing protein)
- 21ur-7052 (ncRNA)
- rho-1 (Ras-like GTP-binding protein rhoA)
- ulp-2 (Ubiquitin-like protease 2;Ubiquitin-like protease family profile domain-containing protein)
- ifo-1 (Intermediate Filament Organize)
- T21E12.6 (ncRNA)
- Y57G11C.t1 (tRNA-His)
- 21ur-6759 (ncRNA)
- tba-4 (Tubulin alpha chain)
- ptrn-1 (Patronin (microtubule-binding protein) homolog)
- ect-2 (Protein ECT2)
- 21ur-9109 (ncRNA)
- chc-1 (putative clathrin heavy chain 1)
- 21ur-2256 (ncRNA)
- F12F6.20 (ncRNA)
- vab-1 (Ephrin receptor 1)
- lst-4 (PX domain-containing protein;Sorting nexin lst-4)
- 21ur-14503 (ncRNA)
- tiam-1 (DH domain-containing protein)
- ced-5 (Dedicator of cytokinesis protein 1)
- rga-3 (Rho-GAP domain-containing protein)
- 21ur-12336 (ncRNA)
- dlg-1 (Disks large homolog 1)
- tba-2 (Tubulin alpha-2 chain)
- arx-7 (Actin-related protein 2/3 complex subunit 5)
- bet-1 (Bromodomain-containing protein bet-1)
- dyn-1 (Dynamin)
- fln-1 (Calponin-homology (CH) domain-containing protein;FiLamiN (actin binding protein) homolog)
- T21E12.5 (Guided entry of tail-anchored proteins factor 1)
- 21ur-2705 (ncRNA)
- egg-3 (Protein tyrosine phosphatase-like protein egg-3)
- tbb-2 (Tubulin beta-2 chain)
- unc-5 (Netrin receptor unc-5)
- ced-1 (Cell death abnormality protein 1)
- ced-3 (Cell death protein 3 subunit p17)
- Y71F9AL.6 (Protein PBN1)
- rib-1 (Exostosin-1 homolog)
